Gene set: NAB3
Species: Saccharomyces cerevisiae
Database: YeastEnrichr library PPI Hubs BioGRID 2018
Set type: interaction partners of the named gene

Genes (122):
FRK1 PUF2 SNR60 SNR46 GIS2 CCR4 SNR48 SNR40 SNR65 ADE12 PAP2 GPH1 PDC1 SNR128 ITC1 SNR51 LSR1 SNR10 URA2 SRC1 SNR64 GNP1 SNR17A HNRNPC SNR68
SNR45 SNR4 CHO2 RNT1 SNR191 DLD3 NAB3 PTI1 SUP35 SNR47 ADE5 SNR77 SNR3 RPR2 SBP1 TPI1 PHO85 SNR189 COX7 PGK1 YCK1 ESA1 FBA1 ORC1 HEK2
RPL4B SNR13 CYC1 SNR9 MTR4 SNR33 BMT6 SNR32 SNR41 ACC1 SNA3 YPS3 SNR70 SNR30 SNR71 SNR83 IPI3 SNR31 SNR190 FTR1 SNR43 RPB2 RPS12 NTS2-1 RPC82
XBP1 AIR2 DHH1 RPO21 SCY1 STO1 RSF2 MPT5 ATG1 SNR39B NAB2 CBC2 PRX1 DPM1 BMH1 TEF1 URA8 SNR19 SNR44 NPL3 SNR52 SNR8 SNR82 PAB1 RPS31
PRY2 SNR50 NTG1 SNR56 SNR35 HSP78 SNR161 PUB1 PUF3 NRG2 SNR5 NRD1 XRN1 GAT1 ESP1 RRP6 SNR63 NIS1 YPR170W-B SEN1 HXT5 SNR11
